# GOMF_GLYCOLIPID_BINDING

Organism: Mus musculus
Source: MSigDB 2026.2.Mm, GO molecular function

glycolipid binding

Members (34):
Ulbp1, Cln3, Pigt, Epdr1, Mag, Sell, Dpep1, Ceacam2, Il2, Clec4f, Vnn1, Gltp, Lyn, Tpp1, Plekha8, Hmgb1, Cln6, Pigu, Trem2, Clip3, Ppt1, Thy1, Clec4e, Manf, Lama1,
Rtn4r, Raet1d, Hspa2, Fcgr4, Lamc1, Cel, Gpaa1, Psap, Lamb1

Exact source: GO:0051861
